Transcription factor: REL (REL proto-oncogene, NF-kB subunit)
Species: Homo sapiens
Database: ChEA3, GTEx co-expression library
Content: the 300 genes whose expression follows the factor's most closely across GTEx samples

Co-expressed genes (300):
STK4, HELB, TNFAIP3, PTPN22, CXorf38, ZNF267, PLEK, NFKBID, SLFN12L, MYO1G, TET2, DOCK2, NFKB1, TAP1, SPN, ANKRD44, NPAT, IL21R, RIPK2, PLCG2, ELF4, IKZF3, ARID3A, TEC, NFKBIE,
GNGT2, DUSP2, CYTIP, P2RY10, SP110, NOD2, CD86, IRF5, RUNX3, PATL1, BTK, TMPPE, HCP5, CD48, TNF, RAB8A, GPR132, PTBP3, P2RY8, RAC2, ZNF394, LYN, GPR174, APOBEC3H, ELF1,
ADCY7, VTI1A, RUBCNL, TNFAIP8, KCNA3, APOBEC3G, BATF, INE1, ZUP1, TNFRSF9, NRROS, CYTH1, RBM15, IL2RG, RHOH, RHBDF2, SP140, MOB1A, MICB, ZNF586, NIN, CLEC2D, SH3KBP1, CCNK, NFKB2,
SLAMF6, KAT6A, OTULIN, PSMB9, NUTM2B-AS1, TUT7, STX11, MOB3A, HSH2D, PIK3R5, MX2, SAMSN1, CRLF3, LMNB1, LY75, ISG20, SKAP1, SLAMF7, ARHGAP30, PTPN6, ZC3H12D, STK17B, RAB8B, ITGB7, SASH3,
BRWD3, LAT2, TNFSF9, CD58, IFNAR2, RILPL2, TASL, PRKD2, ADGRG5, WDFY4, NDE1, BAZ1A, NCKAP1L, STK10, GLA, MAP4K1, APOBEC3D, ITGA4, LPXN, ZNF800, TSPOAP1-AS1, PATL2, BCL2A1, LAPTM5, LSP1,
ST8SIA4, RIT1, LRRC57, SIT1, LINC00426, SCIMP, MCTP2, IPMK, MASTL, MIS18BP1, SEMA3F-AS1, ERICH1, CDK12, RLF, IRF7, PIK3CD, RELT, DENND1C, ZNF217, CLEC17A, CD99P1, IRAG2, MEF2B, CARD11, CHD1,
VHL, CD82, FERMT3, RRM2, PLEKHF2, TMEM131L, MCUB, BACC1, SCLT1, LAX1, TRIM25, MATN1-AS1, LINC01215, LY9, CD37, LCK, TLE3, CD53, RINL, GTPBP1, RNF111, PMAIP1, TNIP1, CGAS, CDC42,
LINC01678, APOBEC3F, RMC1, PIK3AP1, PDCD1, TIFA, EDEM1, AGO2, DARS1-AS1, CAPZA1, RNASEK, SNORD10, IL12RB1, SINHCAF, HLA-DQA1, PELI1, IL2RB, HLA-B, DCLRE1C, RFC2, SLC12A6, SNORA48, DLEU2, PIAS1, WIPF1,
HLA-L, USP15, RHOF, RELB, GPR65, KDM6B, CD300A, TNFRSF13C, INPP5D, GFI1, LCP2, ACAP1, MIR3667HG, LITAF, NLRC5, DENND2D, MALT1, DEF6, SNORD35B, TNFRSF8, LINS1, SNX20, CD69, ACAP2, IRF2,
PLK3, SP100, UBALD2, ADAM8, TRPV2, ATP11B, SCARNA9, GRAP, DAPP1, PDE6G, PXN-AS1, TRAF3IP3, LINC00528, ZNF296, GCSAM, LCP1, SMCHD1, GPR183, SLC15A4, SH3BP1, SLAMF1, TNFRSF18, SYTL3, RNF113A, TRIM38,
ASTL, NCF1, ATP7A, CD226, ARPC2, GNA13, IL27RA, DCP2, TLR6, OAS2, GABPB1, HELZ2, ARAP1-AS2, CRTC2, ZCCHC7, CD28, CD52, ZC3HAV1, USP4, FMNL1, LINC01934, IKZF1, INTS4, ARID3B, SMG1P3,
CDC42SE1, LINC02384, GMIP, UBL7-DT, STAP1, CD40, TXK, KDM2B, PLCXD2, BTLA, POU2F2, GPCPD1, CCR7, NCOA3, NAPA-AS1, HLA-DQB1, CSK, TCAF2, CASP4, LY86, TBC1D22A, NUP153, IL9R, PTPRC, CD80
